increased single cell response intensity
Mus musculus, Mouse Genome Informatics, Mammalian Phenotype annotations of single-gene genotypes

increase in the degree of de- or hyperpolarization or number of action potentials in response to a specific stimulus recorded in a single cell

Identifier: MP:0003468
Parent terms: is a abnormal single cell response intensity

Genes whose perturbation gives this phenotype (2):
- Phf6 (PHD finger protein 6): Phf6<em1Azbi>/Y PMID:30403997
- Scn9a (sodium channel, voltage-gated, type IX, alpha): Scn9a<em1Wlf>/Scn9a<+> PMID:33323889; Scn9a<em1Wlf>/Scn9a<em1Wlf> PMID:33323889
